microRNA set: regulation of release of sequestered calcium ion into cytosol by sarcoplasmic reticulum
Species: Homo sapiens
Database: miEAA, miRPathDB GO Biological process mature

microRNAs (3):
hsa-miR-196b-5p, hsa-miR-1246, hsa-miR-1-3p
